Abnormal Hippocampus Pyramidal Cell Morphology MP:0009940
Mus musculus, Enrichr library MGI Mammalian Phenotype Level 4 2024

Set type: genes associated with a phenotype
Resource: http://www.informatics.jax.org/

Genes (38):
Clcn7 Susd4 Fus Caln1 Ireb2 Cdh2 Crmp1 Dab1 Klf7 Ndel1 Abi2 Pten Dlg4 Efna3 Syngap1 Klk8 Ythdf1 Atp1a3 Fmr1 Clcn3 Eif4ebp2 Cdk5r1 C1qa Kalrn Dpysl4
Cln3 Usp14 Cacng8 Shank1 Hdac2 Mapt Adgrb1 Ehmt1 Pou1f1 Fyn Cpeb3 Syn1 Cd81
